Organism: Homo sapiens
Source: ENCORI (starBase), predicted sites supported by Argonaute CLIP-seq

Targets (2181):
SYT1, CAMK2N1, MAP4K4, ACAT2, TMEM151B, FBXO11, PLSCR4, NUDT10, KCTD10, AP1S3, NDEL1, CRY2, PSMD9, KDM2A, SLC6A8, PIK3R1, CLU, SOBP, CEBPG, NIBAN1, ERCC6, TCEA1, THUMPD3, MTRFR, SLC24A3,
SOD2, ZBTB7B, SMARCAD1, USP9X, CALU, ZNF3, FEM1B, KLF5, RTL8A, RHOT2, CHD7, DCP2, CD276, TNFRSF19, PDS5A, UBE2G2, PCMTD1, GUCY1A1, MRPS25, HABP4, SLTM, PRKCH, PSEN1, MAPK6, R3HDM1,
CCDC71L, RELCH, XPO4, LMTK2, DIP2B, FIRRM, SRSF3, TNPO1, RNF38, KLF10, PIGK, APCDD1, CREB3L2, GORASP1, NR2C2, HACD2, POLR1F, DDX46, SLF2, KPNA1, DOCK6, UBR1, CIAO1, SMCR8, DENND6A,
GPR137C, STARD13, ZCCHC2, ADCY2, PPP2CB, CAMTA1, ADPRH, PNRC1, SEL1L3, DNM1L, RPRD1B, PDK1, BHLHE40, RANBP6, BCL7A, PELI1, MREG, NFIX, SOX5, CERS6, G6PD, NPNT, SFMBT1, KAZN, KAT7,
PHAX, TRIM59, EIF4H, STC2, NSD2, RDX, CUL3, LASP1, SNX6, ATG14, VGLL4, CMPK1, EPHB4, ZFPM2, RAB43, PCDHA12, BEX3, NUFIP2, BTF3L4, NUS1, MTA2, SEPTIN2, DDX6, ZNF747, SLC7A11,
BRMS1L, GAREM1, HACD3, LCLAT1, ZHX1, ATP6AP2, DMRT3, CADM1, HEATR5A, LARP4B, MPPED2, ZDHHC1, SLC35D1, EP300, NSL1, SLC29A2, PPP1R9A, STX12, CPA4, NAA40, VANGL1, ZBTB8A, MGA, QKI, PCDHA3,
PHF14, RHOA, ZNF543, ADAM9, COL4A2, MBNL1, CCP110, DUSP3, TCIM, PDLIM1, NCOA3, RBBP8, SLC71A1, MAPK1, MAP3K9, FGF2, PSMF1, SYNJ1, HTATIP2, ACBD3, CBY1, ZNF696, NPEPL1, ZNF721, GOLT1B,
PLEKHF2, SPOCK1, DDN, NCAM1, FIGN, KNL1, ATMIN, ATG4D, DCUN1D3, TPP1, TNNT2, RPL7L1, PIK3R3, PIP4P1, KLHL28, AC079594.1, IRAK2, HMGB3, ARHGAP1, TMEM170B, NPHP3, ZDHHC6, BAK1, UBE2B, CCDC6,
ARMC5, PPP1CB, LAPTM4A, AHRR, TMSB4X, SSU72, ERRFI1, CDK2AP2, CEP164, SIX4, RAB40C, TYW1, PKMYT1, NCEH1, LAMP3, CREBZF, LIMA1, NFE2L1, PDZD8, RAB34, KIF13A, FANCA, FOSL1, SUDS3, CRIM1,
KPNB1, FAT3, CRKL, CCN1, ACADSB, PATL1, LSM14B, GOLM1, ISY1-RAB43, ICOSLG, KATNAL1, CEP55, SMAD4, KIF1B, CNIH4, IGFBP5, PGP, PAICS, EHD4, TEAD1, LZIC, BAG5, UBE2W, SMARCD2, ZNF148,
COX18, ITPR1, AMOTL2, DMRTA2, AKAP1, LPIN1, SAR1B, CLUH, MAPK10, FBXO28, PCNX3, ZBTB16, MET, ABHD3, ZNF24, TOPORS, RBM20, AL049844.1, DDX3X, NDST1, FAM222A, MAP3K12, WRNIP1, RCCD1, PHC3,
NCKIPSD, COLGALT1, SEPTIN11, KCTD15, PDCD10, GAS1, G3BP2, ORAI1, CADM2, KIF5C, GMFB, RGMA, CANX, HECTD1, FAM135A, CLDN1, IGF2, PLLP, PPP6R3, SIGMAR1, FUCA2, POGZ, ZBTB37, U2SURP, KIF1A,
KIF16B, ZNF25, MKRN3, PHF20, IFITM1, SLC1A2, PDCD6-AHRR, DICER1, TOLLIP, FILIP1L, TUBB4A, EPB41L1, SGK3, FOXP1, ABTB2, PRRG4, TRIM37, DGKE, TTYH3, AQP1, EFR3A, CSDE1, IPO9, DRAM1, CA12,
CPOX, AL121758.1, PTGFRN, ZCCHC14, TRPC3, SCAP, PSMG1, PHAF1, WDR82, C19orf53, CELSR2, SKA2, CHD1, RNF103-CHMP3, ERMP1, PIKFYVE, DUS4L-BCAP29, KBTBD6, PPP1R14C, ANXA4, TRERF1, PHGDH, IGF2BP1, ATP2A2, DLC1,
G3BP1, YWHAG, PODXL, SERBP1, AKAP9, ETV3, SOWAHC, C5, ZSCAN25, ARRB1, EIF2AK1, BLCAP, FZD6, SLC5A3, ARID4B, UBC, VAV2, MTHFR, HSP90B1, TBC1D14, IQSEC2, TANC1, CDS1, NOVA1, ATP13A3,
ANKFY1, VPS13C, FNBP1L, ETS1, FZD4, ZNF12, PDLIM5, SLC1A4, MAFB, EPB41L5, TP53INP1, LGALSL, DHDDS, ABHD2, FYCO1, GRAMD1B, ABCF2, ZDHHC7, TMPPE, SNX5, SH2B3, CNNM3, FAM216A, RACGAP1, ABI2,
GNL3L, NFATC2IP, CRLS1, PGAP1, GPER1, GRSF1, GBF1, NSG1, SDHAF2, GBP3, ABRAXAS2, RPS6KA2, TENT2, FOXK2, XTBD1, FOXJ3, PTP4A1, CCNG2, ABLIM1, KLHL5, CMYA5, PCDHA1, GORASP2, RC3H2, PTPRA,
SEC23IP, NRP2, CIT, ATP5PB, COX7A2L, CELF2, ETNK1, UBXN2B, CSNK1A1, LMLN, KMT2B, FANCM, LIN7B, TMED7, HSD17B11, NKX3-2, LTBP2, BRWD1, RBBP6, AKIRIN2, VBP1, ARHGAP35, TMEM183A, OTUD3, CLSTN3,
CNPY3, TPRG1L, SKP1, OSTF1, HOXC8, COX5B, TAF5L, ABCC5, FXN, FKTN, ONECUT2, G0S2, SLC38A1, DEDD, UGT8, TMEM167B, ATP2C1, UBE2D2, NRP1, KIAA1191, PRKCB, ZHX2, MIGA1, NID1, THOP1,
DCUN1D4, NFIB, PIGA, CAV2, POLDIP3, PIK3CB, THRA, PLXNA2, SELENOF, GPATCH8, RNASEH2B, CD302, ITPKB, ASB6, DCAF8, AGFG1, TRAK2, SCAF11, PNKD, MEMO1, NEDD4L, KATNBL1, FEM1C, CSTB, SFXN5,
GRAMD1A, FZD5, ADCY1, MAK16, SYT16, SMOC1, SESN3, FUT9, APPL1, TACC1, CYBRD1, SNTB1, PCDHAC2, PTPN2, ACSL3, NFIC, SMS, ARPC5L, TOM1L2, PTPRT, UQCRB, WIPF2, PNPLA6, RORB, TMEM87B,
CNOT4, DLG5, RUBCN, MLLT10, BPNT2, PRKAR1A, PKD2, ITSN1, MKLN1, SMAD5, ADARB1, PACS1, SGMS1, TUBE1, ICMT, ERC1, ADAR, LRP8, SIKE1, FOSL2, GRB10, WDR36, SHOC2, TYW1B, LRP6,
SEMA7A, CPPED1, PFN2, ARL6IP1, CPS1, BCL2L2-PABPN1, BNC2, STX16-NPEPL1, GAB1, ZBTB5, LAMC1, TMEM127, ALDH3A2, ERP44, TEK, ARL1, TXNDC9, IRF2BP2, ZDHHC17, DAD1, CLIP4, PPP2R5E, MYNN, MSMO1, PER1,
SPOPL, SPTBN1, ARAP2, PECAM1, TMEM64, CALM2, B4GALT6, CAND1, FAF2, KIF5A, ZNHIT1, PPP1R16B, MED9, CNTNAP2, NFIA, CAVIN1, PDE4D, MTCL1, PTGS2, CHURC1, PGM2L1, ZBTB41, AIDA, SPIN1, ETV1,
ATP11A, DKK1, ANKRD54, RAPGEF5, CGGBP1, LNPEP, TBX3, EIF4E2, SMAD7, TGFBR1, SLC41A1, POLQ, SATB2, SUMO2, RASGEF1A, EFCAB14, RHOB, SPTY2D1, GAPVD1, STAG1, CFL2, PRKACB, ABL2, SLC9A2, ROCK2,
MAML1, DEPP1, PSME4, GDA, POFUT1, IPO8, LSM14A, CRYBG3, MVK, AP4E1, OSBP, TP53RK, PLPBP, CABLES1, CCNI, RUNX1, CCND2, MICAL2, USP31, VCF1, SCAMP5, NIN, SIN3A, CMTM6, ITSN2,
DGCR2, IFNAR2, RB1, PAFAH1B1, GATD1, DEF8, PSMD12, TRIM23, PAGR1, ANKRD29, STIM2, HOXA1, CHML, PCDHA5, RSBN1L, ERLIN1, RRAGD, CDK2, ARF4, MED15, AR, WDR33, GPAM, B3GAT3, ZNF217,
ATP6V0E1, CHRM2, EPS15, ADGRL1, RASL11B, F3, STARD10, FZD3, RPN1, LARP1B, ELK3, MYLIP, TIMM23, IBA57, HOXC11, REXO1, NKIRAS1, PRRX1, SUMF2, B4GALT5, WASHC4, CREB1, PPP2CA, YME1L1, SLC36A1,
PPP1R14A, BCL2L2, SCO1, NT5DC3, INTS6L, DAPK1, ARL8B, TSPAN3, ZNF587, CLCN4, SH3BGRL2, ADGRF5, SETD5, ALCAM, METTL14, RIC8A, SLC12A2, KDM6B, E2F1, DCP1A, ZNFX1, ATP8A1, CAP1, ENPP4, VPS37A,
LARP4, CD44, ATP11B, PIK3CA, LAMP1, ARHGAP24, TMEM9, CDK19, TSG101, BAG3, ITPK1, SRSF2, CSF1, SYDE1, GPRC5A, GRHL1, FASTK, TGFB1I1, FOXF1, LMBR1, EPAS1, PAFAH1B2, CEP120, HSP90AA1, IFIT5,
USF3, TRIO, PALS1, TRIM2, MOB3A, COL6A1, RER1, SECISBP2L, CACUL1, ENPP5, XRN1, ABL1, CAMK2N2, ENDOD1, BCL2L13, DSN1, SASH1, TIMP2, SH3PXD2A, YWHAB, EIF4E3, RASSF3, SSH2, SBF2, TSPYL2,
PRKD3, VCPKMT, PHLPP2, MMACHC, MYO9A, INO80, EFNB2, SEPTIN9, PRAG1, ARL4A, NABP1, USP47, ANKRD12, MAPRE3, STK11, ACSL1, CHMP1B, PTPN4, WNT5A, MAT2B, KLF11, ENSA, PTEN, RAB21, HNRNPUL1,
CYTH1, EMSY, TJP2, ATXN7L1, HMBOX1, ERBIN, SLC7A5, HOXB3, VMP1, PALM, NOVA2, AKTIP, TGIF2, KLHL3, ITGA3, AC010463.1, AK4, PTGES3, ARMH3, MAP3K2, RNF145, PEA15, NME7, TGOLN2, PPP2R1B,
SAMD10, JADE1, AZIN1, CAMK2D, TMEM9B, ST3GAL6, UBB, TMF1, NPTX1, RIMS4, CDH1, RPRD1A, USP48, TMEM63B, ASH1L, AC027644.4, BTBD10, COMMD6, TMEM54, CTDSPL, CMTM3, HES1, SLC44A1, RAB10, MTPN,
NT5E, KHDRBS1, CR2, CYRIB, NAT14, CHD5, RBM25, TBPL1, PCDHA7, RBMX, DUT, PAQR8, ATG16L1, BTBD3, NPAT, DDI2, TNFRSF10D, MBD4, DNAJB12, HADHB, VOPP1, E2F3, DAB2, USP13, SATB1,
SULF1, DYNLL2, LTAP1, ZYG11B, ARPP19, STAT3, MIMS1, CAPZB, NXPE3, TBC1D9, ASF1A, SEL1L, TES, OGA, HECA, SLC22A5, C12orf76, TMED10, OTUD1, SC5D, MAP2K1, GASK1B, CNIH1, PHB1, USP6,
ITGA11, ZNF594, MFF, COL18A1, CDYL, DYRK2, RASGRF2, PLXDC2, MAGOHB, SHTN1, CCT6A, FJX1, NFAT5, TFAP2C, TBL1X, PEX26, PTPN3, GPCPD1, HIF1A, FBXO31, COX20, NOL10, PUF60, ATP6V0A1, TLCD4,
TM2D2, IFNAR1, IGDCC3, PML, CDAN1, TVP23B, ZNRF3, ARCN1, EPHA4, EPC1, SNAPIN, GCLC, SLC2A3, DYNC1LI2, MAP7, CSNK2A1, SLC39A10, MID1, SESN2, SERINC3, SNAP91, CCDC137, SERTAD2, ATG101, CHIC1,
TMEM50B, LPGAT1, CDC42BPB, STON2, TUBB4B, RNF128, LRRC57, RASSF8, ELF1, RCOR1, PXYLP1, NECTIN1, DFFA, NETO2, KLF13, CSRNP3, RUNDC1, CAPRIN1, RTKN, DDX54, CDC42, GALNT13, LDOC1, KIF3A, CDV3,
TBCEL, RAP1A, AC118553.2, CCDC3, LDLR, HCFC2, CYB5R4, CDC42EP4, PSD3, CDC73, FHIP2B, ANGEL2, NEU3, SMURF2, MARCHF7, MTX3, DENND4C, ZNF134, OAS3, TMEM254, RABGEF1, RAB5B, SZRD1, BICD2, ACVR1,
SLC8A1, MYT1L, TOMM70, TMEM50A, AMMECR1, SLC30A10, NMI, CREB5, ZC3H14, GLRA3, SHE, TMOD3, PARP1, TRIOBP, VLDLR, DPYSL2, FSCN1, CRTC3, TMEM245, AJUBA, CCDC126, RFWD3, EYA3, GALC, FAM43A,
C2orf68, PARP14, ME1, ASAP1, HSPA13, AAK1, SEC23B, DMKN, HPRT1, KLHL2, BAALC, JAK1, C1orf198, NPTN, CALM1, DCBLD2, CEP57, NFYC, CNOT1, ADGRB3, USP28, RSRP1, ITGA4, ETV5, TFB1M,
RNF213, ROBO1, CCDC32, ZNHIT6, UBE4A, KLLN, DUSP22, SDC4, ARHGEF12, KBTBD8, UNC119B, MPDZ, COQ9, CDCA7L, C1orf116, SHANK2, ZNF202, ANKIB1, PFKFB3, ATP5MJ, SLC35F1, PSAP, PLXND1, XPO7, CUX1,
ZFP91, STX6, DMPK, TNRC6B, SPIRE1, WDR59, CD69, UBE2I, SPART, PPP1R15B, DOCK4, EIF2AK4, SLC16A10, TRIM3, DLD, DNAJC24, LONRF2, PPP6R1, LRRC58, DDX17, EPB41L3, SOCS6, HOMER1, YWHAH, PGAP6,
PCDHAC1, RAB14, C5orf24, RNF24, ACBD5, CAAP1, AGRN, WASL, AKAP11, GADD45A, ABCD3, PREX1, LCP1, SLC60A2, BAMBI, CARHSP1, BUD23, WBP4, DNAJB9, RASA1, MTF1, NAGA, PCDHA4, GADD45B, TSHZ1,
ASB1, NPLOC4, SAMD8, TNRC6C, RAC2, IMPACT, STK4, DPP3, ANKRD52, TNFSF10, GLRX5, SRSF11, FAM219A, CCND3, INSIG1, PRUNE2, MARK3, HBS1L, SLC25A44, RAB3GAP1, THAP1, BASP1, IMPDH1, AP3M1, AC068946.2,
GFAP, CPEB4, AC124312.1, NOG, UEVLD, DCAF10, SLC7A1, IKZF2, CYB561A3, EOGT, RORC, PRNP, ZC3H12C, MYADM, CXCL12, KLF3, RAB11FIP4, CLCN3, ALB, MMGT1, ZCCHC24, TUBB6, SCCPDH, IER3IP1, TWF1,
EPB41L2, PPIG, MTSS2, SMURF1, TUBGCP4, LTBP4, RO60, TEX261, ATP6V1D, NNT, PCDHA10, BAZ2A, VAMP1, PITPNA, GCC2, AXL, DGKH, LYSMD2, WSB1, ERBB3, DNAJC3, SOS2, PRR14L, PPIB, BTBD7,
WDR47, FNDC3A, CDH13, DYRK1B, LRRK2, PDK4, MASTL, KMT2A, SRF, AC136475.9, LPP, IFRD2, TRAK1, ESR1, CBX1, FKBP9, AL033529.1, PROX1, DIPK2A, MED7, RTN1, IRX4, EFNB1, AMER1, BTG1,
UBE2D3, SMIM13, HCCS, UBE2K, HLF, ZNF275, SKIDA1, FNBP4, LRPAP1, CLN6, YIPF4, BEND4, TRIM11, CDK6, STX4, SLC17A7, SLC38A2, SON, VPS37B, SRSF8, TMOD2, AL591806.2, MAP4K5, TMEM168, ATG2A,
FRZB, SELENOT, GPR176, MALT1, NCKAP5, MAP3K14, DSEL, GPR107, CSNK1G1, LEPROTL1, RAB11FIP2, R3HDM4, PARVA, TMBIM1, ZFYVE9, CMKLR1, ZMAT3, STAU1, BMP6, VTI1B, SLC25A46, SLAIN2, HIPK3, MSTO1, BCL2L11,
HDDC2, CNOT12, ZNF337, KLC2, PGRMC1, BRWD3, LONP2, H6PD, EIF2AK2, SGTB, MMP14, FICD, MED6, PTPRG, NRBP1, CSGALNACT1, PCNX1, KLHL21, STK17B, MIGA2, BCL9L, DCUN1D1, ABHD12, FLOT2, B4GALT2,
TRIB1, XXYLT1, RNF152, FAM110C, SEC16A, MTMR6, ULK2, HEG1, PDIA3, TRIM4, MID1IP1, SPARCL1, EDEM1, NBL1, ITPRIPL2, MLXIP, PEAK1, NACC2, MAFF, EPG5, PPP6R2, IRF8, STARD7, CERCAM, PHF23,
ZNF367, FAM234A, PDE4DIP, JTB, RNF150, JAG2, SCP2, PGM5, SURF4, IKBIP, SLC4A7, CEP97, LARP1, KMT2C, SMAD2, HBP1, HMGA2, MTURN, MB21D2, RAP2C, MBNL3, FOXQ1, KBTBD2, CENPQ, GRK3,
EP400, ZEB1, MACIR, QDPR, FBXO10, S1PR1, GPRC5B, TAOK1, CYLD, TMEM256-PLSCR3, GPATCH2, ASIC1, HAUS6, ANKRD13C, GIT2, RDH11, ATG2B, ELL2, CLIC4, PUDP, APH1A, HHEX, ARK2C, DSC2, NAGK,
ARL13B, ATRN, ZNF274, FASTKD4, ERAP1, AL135905.2, PARD6B, TROAP, SUMF1, NDUFAF3, NEGR1, SPIN4, CIP2A, AFF1, TMEM248, MINDY2, SLC46A1, AFG3L2, TNKS, ATM, SNTB2, FAM81A, SWSAP1, VCP, SLC16A14,
ARHGAP12, YES1, CDC37L1, SOS1, DEPDC1, DNM2, ABHD17B, KAT6A, PCDHA11, SPRY4, PLEKHH1, TMEM250, NAA30, ATP6V1B2, MTMR4, AGO1, DARS1, TET3, LDAF1, MDM4, TRAPPC4, SUGP2, AC012213.5, ZIC5, TENT5C,
GNPNAT1, MCM7, TOM1L1, SSH1, PKDCC, RAB31, UBE2D1, PRKAA2, LIPG, RAB1B, DDX3Y, KCTD20, TGFBRAP1, CDK8, UGCG, OCRL, CPD, CBX7, CASP8, TGFBR2, KCNJ10, SYAP1, ZBTB4, TFDP2, TCF4,
HIF1AN, TBL1XR1, AC018809.3, SLC7A2, AL358113.1, VPS13D, RMND5A, ZBTB35, NPY1R, STK35, PDGFRA, WRN, HLA-B, FMR1, CALD1, EIF5A2, PICALM, NUP210, ZNF791, MAB21L1, RAB11FIP5, DNM3, UNC45B, CCDC88A, ARRDC3,
TMBIM6, PHTF2, C6orf120, CNR1, KLF6, FERMT2, ZNF678, KIF23, HDGF, SNRPD1, MYBL1, TLR7, KIAA0319L, LRP12, ZNF264, ATP2B2, EMG1, POC1B-GALNT4, SNX22, GSE1, JAKMIP1, PAPOLA, ARID4A, MRAS, SACS,
AFF4, OSBPL1A, FAM222B, VHL, VPS37C, CRAMP1, MED14, PCYOX1, TSPAN9, CLCN5, NAA50, RALY, FHIP2A, PPP3CA, FBXW11, SOCS5, WNK1, FOXA1, PABPN1, PDE2A, MAP3K1, GMEB1, RBM24, LAMP2, MXI1,
CPEB2, NT5C2, HPGD, LONRF1, SBNO1, LYRM7, TAGLN2, MANBAL, JPT2, MFSD8, ZDHHC9, PEX5L, RBAK, LTO1, NREP, JCAD, MPRIP, HYCC2, RASSF5, CXCL6, UGGT1, DENND10, BACE1, VAMP3, ZBED4,
FRMD6, SLC25A12, UBN2, MYPN, C12orf75, SMG1, SVIL, GPR161, CDC14A, LARS1, NUCKS1, TENT5B, GRK2, MYO10, SNIP1, HADHA, BROX, E2F7, KLHL20, ZNF250, ATRAID, LONRF3, MAPRE1, ZBTB47, CDKN1A,
ZNF567, BMPR2, MCC, TNFRSF21, PANX1, RPA2, TMCC1, STK38L, NRBF2, C1S, ZNF526, FADS1, CLDND1, BTG3, CZIB, ITPA, MKRN1, NR3C1, LYRM2, SPECC1L, DPP8, ROGDI, RUNX1T1, LRRC41, TBX19,
BABAM1, SYN2, SIPA1L2, DORIP1, MIEF1, DAZAP2, ZBTB33, TOB2, GNPTAB, ARHGEF17, GNS, RCC2, RBM17, ATG9A, SYT4, ZNF704, CEMIP2, IGF2R, CLCC1, COG5, FXR1, MAP3K20, MIOS, LBR, USB1,
ATXN3, SIRT7, SETD7, USP32, WDR20, TENT5A, HIP1, JARID2, RNF141, EIF5, EDNRA, RAB12, RBSN, VCPIP1, FRS2, ENTPD5, TRIP10, RTCA, ZFAND5, PLAG1, RAB8A, WDR1, TMEM109, ZNF282, SH3BP5,
PDGFB, ELAPOR2, NUP50, ARHGAP5, OSBPL10, CLIP1, RAB8B, PLCB1, CCSAP, BIRC5, ABCE1, MAN1C1, TMEM47, MDFIC, CORO1A, EGLN3, NOL4L, LRIG1, FOXF2, PDIK1L, IKZF5, TNFSF11, HSPA8, CTBP2, PCDHA8,
HOXA5, ABHD10, F11R, STX16, B2M, AK2, SPATA2, JMY, PLEKHB2, ZNF711, NCLN, SLMAP, MTMR9, CX3CL1, PBXIP1, SIK1, PLSCR3, TUBGCP5, RXRA, CC2D1B, UBXN2A, SMYD2, MLEC, SNX10, PTPN9,
RASD1, KIT, ITGA5, SAMTOR, SPRY2, RUFY2, CTDSP1, GAP43, RFX3, PANK3, PI4KA, ADAM23, PPHLN1, ZBTB7A, PNMA1, SNX27, ZNF827, PRKAA1, TCF7L1, NUDT8, OTUD4, HOXA3, FCHO2, ACVR2B, ARK2N,
ZNF33B, MIER3, OSR2, PXK, RALGPS2, SCN1A, CKAP2, SRPX, NKAPD1, VSIG10, PRR15, DSTYK, CDC50A, ST3GAL3, EIF2AK3, ZNF652, BBS7, CMTR1, KIAA1549, LIG4, MNT, PHACTR2, BCCIP, CNOT2, ILF3,
TERF2, ZBTB18, ZNF317, IRF2BPL, ALG13, RTL6, TBC1D8, CD151, UBR7, AMOTL1, CBX6, THSD4, KMT2E, RAPGEF2, TULP4, ITGA6, ZEB2, CYB561, NIPA1, ZNF800, CSK, LNX2, SLC6A6, ELMO1, MEX3D,
TOGARAM1, MPHOSPH9, IL1RAP, SLAIN1, ABCA1, SLC40A1, PAX6, SMOC2, EREG, EGR3, SESTD1, PHF3, OGT, ANAPC15, ZBTB20, ANTXR2, SACK1D, EZH1, ANKRD28, VAMP4, PPP1R3B, SRSF7, STK38, SSR1, KLF4,
FADS2, SP1, C19orf12, SYT13, ZFYVE26, KCNC2, MECP2, FAM13A, PPP1R21, APMAP, LTBP1, RFX7, BAHD1, UBE3B, GLE1, MAML3, GNB5, CLCN6, BHLHE41, PANK2, MSANTD4, BCAS1, DYRK1A, MS4A1, RBM47,
NSD3, TXNIP, SCN1B, NAV2, SYBU, PPP1R12A, P3H1, SLC25A32, CEP44, GID8, ARHGAP42, CTSA, PRKAG2, LCORL, STIMATE, PTPRD, CHERP, RPRD2, CLTC, ACTL6A, CD2AP, ZC3HAV1L, LYSMD3, ITGB8, TBC1D2B,
BIRC6, LEFTY1, CAPRIN2, NAB1, PDRG1, EDN1, ATXN1, ACSL4, FBXO45, AP1G1, ZNF507, MLLT1, ERGIC1, LIMK1, MLLT6, SPTSSB, PPP1R12B, IL6ST, SELENOI, CENPX, ZNF107, MAP1B, AMPD3, POU3F2, TNFRSF8,
PCDHA2, HOXD1, PCGF5, EPDR1, ZNF2, USP2, PAN3, FOXRED2, LRPPRC, TIGAR, GGA1, MGRN1, ATP6V1C1, EPC2, AGO4, MEF2A, PDSS2, EXOC5, UBQLN1, PYURF, CHP1, PURB, CDC42SE2, PNRC2, KDM5B,
WNK3, PI4K2B, RUNX3, RLIM, CNOT6L, SOX4, PTPN1, IGF1, PDCD1LG2, ATL3, BECN1, MTMR1, FNBP1, CEP350, LYPLA1, TNFRSF10B, PHLDB2, FAM169A, WEE1, SLX9, SLC2A4RG, MAFG, BBX, PCDHA6, TIGD5,
TENM3, AHDC1, GABRA1, ARHGAP17, TTL, FAM13B, PNPO, UBR5, CBFB, MMP15, ZNF714, QSER1, GFRA1, SEMA3A, POLR3H, MTMR10, GAN, LIPA, ZNF417, GALNT4, CHTOP, SNN, PLCL2, DKC1, WDFY3,
HK2, SYNM, NOTCH1, IRF1, USP3, CHMP3, BUB3, CHMP7, AL451062.2, MCPH1, POP7, MIDN, ARID3A, ZNF529, CRELD1, ZDHHC23, RAB30, AGPAT3, CNOT7, RTN3, ANKLE2, SLC41A3, TSC1, ATXN2, FBN1,
EEIG1, ALPP, PTPN14, BCL11A, SACM1L, ETHE1, PLEKHA3, MAF1, NPAS2, GOPC, LCOR, GTPBP10, FAXC, SCAMP2, CHD9, MYH10, TMEM170A, HMCES, ISCA1, MAP3K5, KLHL18, HIVEP2, ZNF512B, HEY2, FAM120A,
DPPA4, ARHGAP31, ADNP2, CNOT6, FRY, FBXO9, USP33, SUB1, RBFOX2, KLF7, RNF217, OTUD5, RPS6KA5, TRAM1, ADIPOR2, YEATS4, DST, DAAM1, HIP1R, CLOCK, YIPF5, YTHDF2, TRAPPC10, NUP58, MAF,
DNAJC5, INHBB, UHMK1, BCAP29, GPR180, SPHK2, POLE4, SEC11A, PRDX3, SLC25A23, ADRA2A, MAP4, PHF12, MTMR12, RPL37A, SNX16, TOMM20, ZNF451, MBD2, ARPC1A, TSKU, ARHGEF26, GPT2, TBC1D4, DDX5,
SLC12A7, INHBA, OSBPL11, TM2D1, MED13L, PKIA, TNRC6A, CTSB, RAN, ANO6, IKBKB, SLC43A2, MYB, PXDN, PIGY, TAX1BP1, AC132217.2, CDK5R1, RXYLT1, VPS50, CRY1, AL035461.3, PCDHA9, MXD1, LAMB2,
BRK1, TSC22D1, MFHAS1, MATCAP2, RTN4, PDE4B, NCAPD2, SEMA4B, AGTPBP1, AFAP1L1, NXF1, RNF11, SCARA3, USP38, SRPK1, MMD, GGA2, GTF3C4, C6orf62, NF2, USP37, PPARG, STOM, SEC22A, SRPK2,
CAMSAP2, DCTN4, DKK3, SKI, LDLRAD3, RAB5A, ORMDL1, ASPH, DEK, CYP20A1, PRELID3B, ZBTB38, GPR155, KIF14, PCDHA13, ITCH, IER5L, COX10, ATP6V0B, GATAD2B, TTC14, GNAQ, RRP1B, CYTH3, AXIN2,
SERPINE1, PIGS, MAP3K3, PDZD11, TMEM43, EIF4G2, ARLN, ZNF236, FMNL3, YY1, TEX2, NAP1L1, CCNA2, MGAT4A, COL4A1, AC004922.1, MPDU1, CSRNP1, TMSB10, KIAA1217, CCNY, CD93, SUN2, SCML2, ZNF445,
ATP2B1, RABGAP1, SLC2A1, ATP6V0D1, RNPEPL1, AHR, SLC25A36, STX7, UBAP2L, PHACTR4, SRXN1, ADCY9, STX3, STC1, IBTK, PSD, NRARP, NR2C2AP, SRP54, NCOA1, TBC1D13, EFNA4, MIER1, ZFHX3, M6PR,
FBXL5, LDB3, CUL5, CHUK, TNIP2, RNF41

microRNA: hsa-miR-301b-3p
